SNU-182
Homo sapiens, Harmonizome dataset COSMIC Cell Line Gene Mutation Profiles

Set type: cell line
Association: gene-cell line associations by mutation of gene in cell line
Measurement: gene mutation by data aggregation

Genes (542):
RAD51D, PDLIM1, ZFHX3, CNOT10, MTERF3, COL12A1, KANK1, KIF1B, ABCA3, PARD3B, VPS13C, RIMS1, ZNF148, NPHP4, MIGA2, FAM131A, PAQR5, ADAMTS18, TNNI3K, YME1L1, ERAP2, SLC15A2, DNAH10, TAF3, F10,
NEBL, LAMC2, KCNB1, CYP27A1, TGM4, TNXB, PCDHA11, ALG3, ODF2L, KRT80, QSER1, MEMO1, GPR83, RNF123, LBP, CARNS1, U2AF1, MIER1, NEDD4, ZNF217, PTPRA, NR1I3, FRG2C, KRTAP3-2, AMZ2,
CEP55, PTPRN2, MUC4, A1BG, SLC68A1, ZNF407, BCL9L, CTDSP1, PDE4B, ABCA12, NUP62, OR52N1, MYOF, CCR9, PCDHB14, SLC39A12, GABRA6, CDHR1, VAMP5, CSHL1, ANO7, SOS1, SRCAP, SKIC2, OR10G9,
CACNA1I, MEF2A, NRN1L, ZNF609, WDR82, SMOC1, CCRL2, CD38, PDGFRA, COMMD4, SCN4A, ZFHX4, ANXA6, XPR1, DYDC2, CHRNA4, TTC19, MAP3K4, PHKG1, TSNAXIP1, PRRC2A, ZNF257, CASZ1, FCSK, PTS,
MUCL3, PDE1C, GGCX, ZACN, SESN2, DCBLD1, FAT2, FHAD1, MUC3A, DNAH17, STAB1, TP53, ADGRA3, UNC13C, NOSIP, NCK2, SZT2, HTR1A, HMMR, TMPRSS7, ZNF729, EXOSC7, SYCP3, AKR7A2, ROS1,
RNF157, KIAA1671, TTC6, TULP4, IFI27L2, DDC, BIRC3, APP, LMO7, ZNF804A, TSC22D3, ZNF45, ALDH4A1, FBXW12, RANGAP1, PIEZO1, RNF43, ZNF394, POT1, CHD1L, PFKM, IL15RA, KIAA0232, GPHB5, MYLK,
ZNF594, SLC22A8, IGFBP3, MYO18B, TLR9, ADAMTS19, LIMK1, PHLDB1, MAPK8IP3, KRR1, SGO1, SLC45A2, IMPG2, LOXL3, ZNF516, FCGBP, MAPK15, SENP5, TDRD6, DYRK3, SLC6A2, RAPGEF4, ITGB4, BAG3, OSGIN2,
AKAP5, MRGPRX2, PRSS37, DGKI, LDB3, TTC39C, UBE2QL1, MACF1, BAZ2B, TACC2, FMR1, FLT1, AFF3, BRI3, KDM3A, MPDZ, OR2K2, PCDHA7, PTPRB, LIM2, KNTC1, ZSCAN5B, PCDHB10, NADK, RBL1,
POTEC, HLTF, DMD, EPSTI1, BUB1B, PSME4, PCNT, APLNR, AARS1, PLPP7, KMT2D, HMGXB3, ZNF44, SCARF2, PPARGC1A, EP400, GOLGA5, SPG7, LETM2, OVOL1, MAP3K14, SIPA1L2, SPPL2C, PCDHGB1, SLC8A1,
ANKRD20A4P, TSC22D2, ZBTB8B, APC2, KIF22, DYSF, LMTK2, LRIG1, SVOPL, TRPS1, GPR171, NR3C1, EAF2, STX18, EIF3A, PTPRF, AHNAK2, IRS4, POLA2, PDE6B, RTN4, MTMR4, GCM2, SLC7A8, ROBO2,
COL6A6, EPHA6, OTOF, NOSTRIN, LDLR, FANCG, SYCP2L, SEPTIN5, JPH3, WDR87, CACNA1F, WWP2, MROH2A, ADARB2, LRCH4, MUC16, ETV1, SYT15, ZZEF1, ORAI2, RAET1L, CYP7B1, PRKN, GUSB, PBLD,
ROCK1, SACK1H, MARS1, ZNF28, ICAM4, UNC5A, ZNF317, RAB11FIP1, SRRM2, PDGFD, PLEKHH3, PLXND1, UNC45B, ASIC5, AACS, TIMD4, PKP2, PLXNB2, SYNC, CLASRP, PLCB2, KCNH4, BIRC6, PIK3R4, OR1C1,
NOMO2, FAT4, BTN1A1, MYO10, ERCC5, SEMA3F, AHNAK, VCAN, GSK3A, GSN, ELMO3, ERCC4, ATAD5, SLC7A6, USP54, KCNA4, CDHR5, FBXO33, MDM2, CHRM3, TNNT1, MTCH1, TRMU, XIRP2, RIMS4,
ZNF549, PATJ, ACOX3, CHTF18, ZUP1, POU4F1, DVL3, OR8K3, ITPR3, DDX27, MAGEC1, QPCT, ARHGEF11, SYS1, DNAAF2, CIT, CHPF, GALNT18, PLAA, CDH5, STAR, PRKAR1A, PPP4R1, ERCC8, CYP2D6,
ANKRD11, HLA-C, CPT1C, MMP13, RPL11, INTS1, CACNA1G, TENM2, ZNF429, FMNL1, KIF5C, HOXC9, ZNF66, CDH10, KMT5B, TTC28, CCT8L2, ZFP37, C1S, LGI3, PLCB3, DMBT1, C5, TYK2, CACNA1B,
FAM171A1, RABEP1, OCA2, TRRAP, ZNF333, RTEL1, MYH2, FRY, ANPEP, TEPSIN, TKT, ST6GALNAC1, TRAPPC12, IL1RAPL1, SLC9A3, DNAH5, ENPP7, INSC, CHFR, KIF9, COL5A3, IGF2R, TNFSF18, PNMA8A, IFNE,
XKR3, THYN1, SLC3A1, GNAS, STRIP1, DNASE1L1, PRAME, CRYBG1, ITIH5, SLC26A6, DOP1A, PJA1, FDXACB1, MYD88, HOXB1, BPTF, S1PR1, FFAR4, SLAMF8, L3MBTL4, KIRREL3, NOS2, SLITRK1, WDR11, BNC2,
KPNA3, COL7A1, ALG9, ECT2, NINJ1, OR1A1, TENM4, SH3TC2, RAI2, DBNL, IP6K3, CHD5, TOP1MT, DTX3, RHOT2, RAB37, ZDHHC11, NEDD9, PRAMEF1, ADAMTS17, NEURL4, KIF17, DSP, KLHL38, CYRIA,
ALMS1, PKHD1L1, OR5T1, ABI3BP, SLC6A9, NHSL1, LARGE1, YEATS2, TRPM7, TG, R3HCC1, OR4M1, FTL, ZNF521, SORT1, RGS6, WDFY3, ITGB6, EPG5, PHF12, CNGB3, LRP1, GNE, ADGRV1, FPGS,
CDH6, FLYWCH1, MUC3B, TMEM91, SCN9A, ARHGEF19, NOS1AP, RPAP2, ELFN1, GRIK5, CASP5, RNF152, PTPRC, CDC7, IFT140, SHLD2, PARL, BLVRA, LXN, LRP1B, POTEI, OBSCN, TMPPE, NRIP1, CHN1,
WDR5, TSPAN12, AHRR, MUS81, C3, HOOK3, NBEAL2, WARS2, VAX2, TAS1R3, PLEKHG1, DNAH8, OR8K5, AGAP6, SUGP2, ACTN3, BMP2K, MYO18A, XDH, INSR, TGM5, RELT, RPS6KL1, FAM76A, QSOX2,
BUB3, NRXN1, BRWD1, WDR19, ZXDC, ALDOA, COL18A1, SYNE2, RYR1, ATXN1, GSTP1, ARHGAP20, WDR18, CCNYL3, TRAPPC3, KLHL4, PRRC2C
